Set: Primary bile acid biosynthesis
Species: Mus musculus
Database: Enrichr library KEGG 2019 Mouse
Set type: genes taking part in a curated pathway
Resource: https://www.kegg.jp/

Genes (16):
Acot8, Acox2, Akr1d1, Amacr, Baat, Ch25h, Scp2, Cyp27a1, Cyp39a1, Cyp46a1, Cyp7a1, Cyp7b1, Cyp8b1, Hsd17b4, Hsd3b7, Slc27a5
